Organism: Homo sapiens
Source: ChEA3 tissue library, adipose
Content: genes co-expressed with the factor in samples of this tissue

Co-expressed genes (300):
MYL11, UTS2R, MYBPH, MYMK, TNNI1, MYOD1, ACTC1, CACNG1, MYH3, SHD, RAPSN, DOK7, SCT, CHRNA1, SMPX, CHRND, RPL7P3, GREP1, SOX8, PRKAG3, HJV, SRL, TNNT2, MEGF10, KLHL41,
TNNC1, C6orf15, MYF5, ACTN2, DUSP13B, CACNA1S, MYO18B, VGLL2, SCN5A, FNDC5, VASH2, SSTR5, PRR32, UNC45B, SBK2, FOLR1, ARPP21, CAV3, SMYD1, COX6A2, KREMEN2, HSPB3, TRIM54, OTOF, CAVIN4,
PCDH8, ITGB6, MYL4, CEACAM16, LCE3A, ADGRA1, CHRNG, KISS1, ASB5, SYNPO2L, FITM1, NOTUM, PITX3, STAC3, TAS1R1, AGTR2, FGFR4, PACSIN1, STYXL2, RAB15, POU4F1, MYBPC2, XIRP1, CSDC2, MYL1,
CDH15, FXYD4, RP4-614C10.4, SGCA, RP11-799D4.1, RP11-766F14.2, ENO3, HS6ST2, RP11-134G8.2, KRT80, HTR3E, INS-IGF2, MSTN, CTD-2195M15.1, TNNT1, SRPK3, CCDC185, TRIM55, CNPY1, PPFIA4, C1orf105, WNT10A, NEU2, C1QL4, CH507-42P11.2,
KCNF1, HS3ST5, KLHL40, MSGN1, NMRK2, RYR1, TACR3, SERPINA11, KCNH2, ELAVL2, TTC4P1, ASH2LP1, RP11-146F11.4, NES, HES6, MMP11, CACNG4, ANKRD1, MYF6, JPH2, TPRX1P1, SSTR4, CHRNB1, KCNA10, TTC9,
ERFE, FAM166AP4, MAPK15, SNRPFP2, NGFR, HMGA1P7, ARNT2, IL17B, CTD-2503O16.1, APOL5, IGSF23, EFNA2, TMSB15A, FTLP15, RCAN1, MEX3A, ADAMTS7P3, GPC2, LRRC14B, RP11-529A4.4, NCAM1, UNCX, HMGN1P20, RP11-718L23.1, RP11-241I20.4,
RP11-365D23.2, POSTN, ADAM19, IL20RA, ATXN3L, TEAD4, SLC7A5, COL26A1, AJUBA, IGFBPL1, SH3GL3, FOXO6, JPT1, MYOM3, NXPH2, AC079781.5, LZTS1, DES, SCX, Z83313.1, INHBE, MROH7-TTC4, ANKRD20A18P, WNT9A, CRACD,
AL356806.3, MYL10, PRR35, CACNB1, FLNC, HRC, ENAH, SEPTIN7P3, ARSI, LBX1, HHIPL2, MYL2, AC005307.3, SKP2, CCNA1, L1TD1, CICP11, RBM24, TMEM108, ALPL, MYOZ2, ENO1P2, MISP, RP11-775L16.1, CRMP1,
GLRA4, PRPS1, SPATS2L, ACTA1, JPH1, BCRP3, RP11-764I5.1, AC021876.4, CRABP1, LRRN1, SHROOM3, MRLN, RP11-386M24.5, RP1-8B22.2, SYT8, ZAR1, TENM2, GUCA1A, PPP2R3B, GNG8, CTD-2323K18.3, EN2, EGLN3, NEB, CDK5R1,
ASB2, CALR4P, AC074290.1, MYL6B, SDK2, AC018867.1, RIIAD1, ARSH, CTD-2587H24.1, KRT40, KCNIP1, NCS1, RP11-376N17.4, PTK7, FGF21, HCN2, RPL21P133, CSTP2, CENPF, RP11-495P10.9, NALF2, PROB1, LINGO2, PRSS56, TMEM132E,
NUDT10, CH507-9B2.2, SAMD11, RP11-622O11.5, IL6RP1, RP11-666A20.3, CKM, MYOG, LA16C-349E11.1, DYSF, CYP2W1, RPE65, KCNK17, HS3ST4, ZNF519P4, AC009237.17, AC009238.7, TAGLN, CERS1, AGPAT5, TMEM25, SLC7A3, UHRF1, RP11-321E2.10, SSU72L6,
RP11-548B3.3, FAM24A, SPATS1, EPHB3, HMGB3P15, GDF6, CNN1, RP11-815I9.5, RP11-336N8.4, TMEM215, CTBP2P3, PTPRN, THAP5P1, TRIM36, ACTA2, TET1P1, H1-9P, RP11-30H9.1, PIPOX, SETP12, ST6GALNAC4P1, RPS26P24, PDLIM3, LRRC4B, ACAN

Transcription factor: PAX7 (paired box 7)
